protein tag activity
Mus musculus, Gene Ontology annotations

A molecular function exhibited by a protein that is covalently attached (AKA tagged or conjugated) to another protein where it acts as a marker, recognized by the cellular apparatus to target the tagged protein for some cellular process such as modification, sequestration, transport or degradation.

Identifier: GO:0031386
Synonyms: protein tag; ubiquitin-like protein modifier
Parent terms: is a molecular tag activity
Aspect: molecular function
Evidence codes: IBA biological aspect of ancestor; IDA direct assay; IEA electronic annotation; ISO sequence orthology

Genes annotated directly (3):
- Isg15 (ISG15 ubiquitin-like modifier): enables, IDA PMID:16139798; IBA; IEA; ISO
- Sumo1 (small ubiquitin-like modifier 1): enables, IBA; ISO
- Sumo3 (small ubiquitin-like modifier 3): enables, IBA; IEA; ISO

Genes annotated directly: enables, IBA (10):
- Rps27a (ribosomal protein S27A)
- Uba52 (ubiquitin A-52 residue ribosomal protein fusion product 1)
- Ubl5 (ubiquitin-like 5)
- Fau (FAU ubiquitin like and ribosomal protein S30 fusion)
- Nedd8 (neural precursor cell expressed, developmentally down-regulated gene 8)
- Ubc (ubiquitin C)
- Urm1 (ubiquitin related modifier 1)
- Atg12 (autophagy related 12)
- Ubb (ubiquitin B)
- Sumo2 (small ubiquitin-like modifier 2)
